Organism: Mus musculus
Source: Gene Ontology annotations
Aspect: biological process
Evidence codes: IBA biological aspect of ancestor; IEA electronic annotation; IMP mutant phenotype; ISO sequence orthology; ISS sequence or structural similarity

Genes annotated directly (6):
- Pih1d1 (PIH1 domain containing 1): involved in, IBA; IEA; ISO
- Taf9 (TATA-box binding protein associated factor 9): involved in, ISO
- Znhit6 (zinc finger, HIT type 6): involved in, IBA; IEA; ISO
- Snu13 (SNU13 homolog, small nuclear ribonucleoprotein (U4/U6.U5)): involved in, IMP PMID:11842104
- Nufip1 (nuclear FMR1 interacting protein 1): involved in, IBA; IEA; ISO
- Nopchap1 (NOP protein chaperone 1): involved in, IEA; ISS; IBA; ISO

Genes annotated directly: involved in, IBA (4):
Pih1d2, Znhit3, Ruvbl1, Ruvbl2

GO term: box C/D snoRNP assembly
The aggregation, arrangement and bonding together of proteins and a box C/D snoRNA to form a box C/D small nucleolar ribonucleoprotein (snoRNP) complex.
Identifier: GO:0000492
Synonyms: box C/D small nucleolar ribonucleoprotein complex assembly
Parent terms: is a small nucleolar ribonucleoprotein complex assembly
